nephron
Danio rerio, ZFIN single-gene phenotypes, by affected structure or process

Functional unit of the kidney that filters waste.

Identifier: ZFA:0005282
Parent terms: is a anatomical cluster; part of kidney
Child terms with annotated genes: renal tubule (23); renal corpuscle (43); developing mesonephric nephron (5)
Aspect: zebrafish anatomy

Genes whose perturbation gives this phenotype (1):
- lrp4 (low density lipoprotein receptor-related protein 4): (morphology) li1Tg + MO1-lrp4 ZDB-PUB-181018-5

Further genes annotated to more specific terms (64):
abtb1, akr1a1a, akr1a1b, alms1, anln, apol1, bbs4, bicc2, cdc42, cdk20, cep55l, cfl1, clcn7, cndp1, coq8b, ctns, dbl, dnmbp, elmo1, elmo2, elmo3, emp2, epoa, epob, ext2,
f11r.1, fn1a, gla, ift70, ift88, inf2, iqgap2, kank2, kirrel1b, kirrel2, kmo, lepb, lrp2a, mdm2, myh9a, myo1ca, myo1cb, ncapg2, nostrin, npc1, nphp4, nphs1, npnta, nup107, ocrl,
osbpl7, pacsin2, pdx1, pkd2, ponzr1, slc43a1a, tbc1d32, tbc1d8b, tmem260, trpm7, tulp3, usp38, vhl, wnt5a
